Organism: Homo sapiens
Source: ChEA3 tissue library, retina
Content: genes co-expressed with the factor in samples of this tissue

Co-expressed genes (300):
LIN7C, CDKL4, FSBP, SYDE2, LRRC37A15P, VWA8, RAD54B, CCDC7, PRELID2, MAP3K1, ULK4, RALGAPA1, AL356053.1, HIPK3, CATSPERT, ZNF782, ITPR2, SLC4A7, DNAAF11, PNRC1, FAM171B, MAN1A2, AGTPBP1, PARGP1, SFMBT2,
DENND4A, TMEM232, DPY19L1P1, CAMSAP1, RP11-206L10.8, HECTD1, ZNF544, DYNC2H1, CDK13, ARHGAP12, PARG, RBP3, KRT8P46, USH2A, ZNF91, PDE8A, GUCY2F, STPG2, PLA2G12B, EXOC8, AQP4, ZNF394, LYST, RP4-791K14.2, RP11-582E3.4,
BAG4, FAM169A, BMS1P7, RP11-403I13.4, RIMS1, LMTK2, SV2B, ZZZ3, TULP4, CCSER1, EVI5, RIMS2, OMA1, DNAJB14, BBS9, ANKRD12, FBXL17, LIFR, AL513412.1, THSD7B, TIGD4, CHRM4, RO60, TRPC1, TRAJ44,
WDR7, TF, DISC1, SOWAHA, EXOC6, APPL1, SNX29, ATP6V1A, FMN1, OR5P3, SLC4A10, RP3-400B16.2, CFAP47, RP11-346J10.2, SGTB, MYO3A, ARL13B, GUCA1B, ZNF876P, ZNF805, SCAF8, TRAJ38, HOOK1, AC011330.5, ZDHHC2,
CEP192, THSD1, CLPB, PRKD3, ACSL3, LPGAT1, AC026348.1, C2orf42, GPR37, SETD3, ANKAR, ANO2, NKIRAS1, XIAP, SLC25A25, TMEM215, GRK4, LRIF1, PCDH15, HPS5, RGPD8, TBCEL, HSPA4L, DHTKD1, ZNF564,
DMD, MLH3, TRAJ39, ABHD17B, ARHGAP5, SCLT1, HTR1F, TRAJ26, CASP8AP2, PDE6A, TRAJ19, SENP6, ABCA10, ABCD2, KCNA5, SLC1A2, RASSF2, CEACAM16, TRAJ45, AIPL1, NKAPL, MYNN, AC007389.1, TRAJ17, LACTBL1,
KLHDC1, C1orf141, ARFGEF1, JAK2, GNB1, EML6, LRRC8B, SWT1, TRAJ33, GPR75, EYS, FSCN2, PPP3R1, SCAPER, AMFR, CCSAP, DDB1, TRAJ29, CEP44, TMED4, VPS13D, YPEL2, PLCH2, RGS9, TRAJ31,
TMEM67, TRAPPC8, NFATC3, GLUL, LNPEP, TTC39C, IGSF11, KCNV2, PRPH2, FAM185BP, PHLPP2, ZCCHC7, AKR1E2, RP11-667F9.1, DGKE, TMEM196, RP11-1280N14.3, TRAJ46, NSFP1, RP11-98J23.2, TRAJ42, GUCY2D, PIK3R4, DNAH7, GABRG1,
CHD9, CPEB3, IMPG1, RBSN, GPR160, KRT18P33, KCNH5, ACSL6, IFT70A, SSX2IP, RP11-237P21.1, TRAJ32, RELL1, ARHGAP10, CEP112, RABGEF1, PRKAA2, CT45A11P, ACOX1, MAP3K5, PIWIL4, ZPBP, CADM2, SPP1, CNKSR2,
WDR47, ELSPBP1, LNP1, CEP70, THAP5, RMC1, UBE2W, USP32, DNAI7, VPS37A, TMEM237, BBS7, FGD4, ELOVL4, WDR20, MTA2, EGF, ZC3H6, CTD-3138B18.4, SIK2, KIAA0513, SPHKAP, ZBTB46, KLHL34, MINAR1,
PDHX, FBXO34, CNGA1, ACBD5, KLHL8, CCDC62, CA2, TRAJ28, TSPYL1, TRAJ24, OXR1, UBR3, ECEL1, GABRA1, TTBK2, DUSP10, GASK1A, TRAJ43, PGGT1B, MTMR7, SAG, NRSN1, TTC33, TLCD5, ZRANB1,
LHFPL3, AC004076.9, DNAJC5, PDE6B, ABCA4, USH1C, LRRIQ1, CACNA1F, BRD10, LRIT1, KBTBD3, RRH, SLC8A1, RP5-1136G13.1, RP11-849F2.7, HMGN1P7, DENND5B, OR3A2, RHBDD1, RP11-99E15.3, LRRC39, TRAJ21, RS1, AVPR1A, USP45

Transcription factor: ZNF800 (zinc finger protein 800)
